telomeric DNA-containing double minutes formation (GO:0061819)
Homo sapiens, miEAA, GO Annotations indirect mature

microRNAs (90):
hsa-miR-192-5p hsa-miR-548x-5p hsa-miR-548aj-5p hsa-miR-6846-5p hsa-miR-4427 hsa-miR-3135a hsa-miR-3926 hsa-miR-4704-3p hsa-miR-548ac hsa-miR-550b-2-5p hsa-miR-196a-3p hsa-miR-373-5p hsa-let-7b-5p hsa-miR-4697-5p hsa-miR-6509-3p hsa-miR-4696 hsa-miR-19b-3p hsa-miR-4433a-3p hsa-miR-550a-3-5p hsa-miR-188-3p hsa-miR-7109-3p hsa-miR-1468-3p hsa-miR-451b hsa-miR-4436b-5p hsa-miR-7157-3p
hsa-miR-548g-5p hsa-miR-6889-3p hsa-miR-548d-3p hsa-miR-4260 hsa-miR-508-5p hsa-miR-19a-3p hsa-miR-6734-3p hsa-miR-3190-5p hsa-miR-3606-5p hsa-miR-371b-5p hsa-miR-4488 hsa-miR-6892-3p hsa-miR-6720-5p hsa-miR-548s hsa-miR-4665-5p hsa-miR-544b hsa-miR-548z hsa-miR-6845-3p hsa-miR-548h-3p hsa-miR-4499 hsa-miR-616-5p hsa-miR-106a-5p hsa-miR-6751-5p hsa-miR-548bb-3p hsa-miR-5008-5p
hsa-miR-6849-3p hsa-miR-2276-5p hsa-miR-513a-5p hsa-miR-5008-3p hsa-miR-455-5p hsa-miR-551b-5p hsa-miR-5572 hsa-miR-580-3p hsa-miR-372-5p hsa-miR-7110-3p hsa-miR-1237-5p hsa-miR-6512-3p hsa-miR-6089 hsa-miR-371a-5p hsa-miR-766-3p hsa-miR-296-3p hsa-miR-6848-5p hsa-miR-6070 hsa-miR-548aw hsa-miR-550a-5p hsa-miR-152-5p hsa-miR-642a-5p hsa-miR-450a-2-3p hsa-miR-548f-5p hsa-miR-6501-3p
hsa-miR-873-3p hsa-miR-3918 hsa-miR-7109-5p hsa-miR-1976 hsa-miR-4432 hsa-miR-532-3p hsa-miR-1275 hsa-miR-6737-3p hsa-miR-4649-3p hsa-miR-1266-3p hsa-miR-140-3p hsa-miR-4263 hsa-miR-4768-3p hsa-miR-1271-3p hsa-miR-6803-5p
